# hydroquinone TTD 00008479

Organism: Homo sapiens
Source: Enrichr library DSigDB
Set type: genes related to a drug: targets, kinase assay hits, perturbation signatures and literature links
Resource: http://tanlab.ucdenver.edu/DSigDB/DSigDBv1.0/

Genes (16):
GLS PTGER2 TDP1 NFE2L2 HIF1A HPGD GSTO1 CYP19A1 CXCL8 NFKB1 TYR AHR THPO EHMT2 HTT HSD17B10
